JUND (JunD proto-oncogene, AP-1 transcription factor subunit) (part 5 of 9)
Homo sapiens, UniBind robust binding sites

Method: ChIP-seq peaks with a well-placed motif match, within 1000 bases of a transcription start site; from most of the collection's experiments

Genes with a site, most supported first, continued:
ENSG00000253666, LOC101927245, SLC25A32, DCAF13, ENSG00000253582, EMC2, ENSG00000253434, TRPS1, EXT1, DSCC1, ENSG00000244642, AC068228.3, RN7SKP155, AC135166.1, AC100871.2, LINC00964, LOC105375743, LINC00861, SOD1P3, MYC, RNU4-25P, ENSG00000278275, PHF20L1, MIR7848, ENSG00000225259,
ZFAT, LOC101927845, CHRAC1, PTP4A3, ENSG00000289477, JRK, LYNX1, ENSG00000291308, AC067930.3, EEF1D, TIGD5, SCRIB, HSF1, BOP1, DOCK8, AL161725.2, ENSG00000224092, ECM1P1, RIC1, INCR1, AL354707.1, PTPRD-AS1, AL162386.2, LINC03041, BNC2,
HAUS6, AL391834.3, AL158206.1, MTAP, ENSG00000264545, ENSG00000277653, LINC01239, DNAJA1, SMU1, B4GALT1-AS1, CHMP5, BAG1, ENSG00000231991, GALT, ENSG00000258728, IL11RA, ENSG00000279489, LOC100420114, AL355377.4, FANCG, UNC13B, RUSC2, LOC101926948, AL133410.1, CCIN,
ALDH1B1, LINC01506, FXN, ENSG00000285130, APBA1, ENSG00000268364, MIR204, CEMIP2, RPS20P25, ENSG00000290551, KIF27, AL390791.1, GADD45G, ENSG00000285907, ROR2, NOL8, FAM120A, MIRLET7F1, MIRLET7A1, PRXL2C, PTCSC2, MIR6854, SEC61B, ALG2, STX17,
ENSG00000255145, RNF20, PGAP4, SUSD1, BSPRY, PDCD2P1, AMBP, ATP6V1G1, TNFSF15, LOC107987014, CUTALP, DAB2IP, OR1J1, PDCL, SLC2A8, DPM2, SPTAN1, LOC101929270, SET, ZDHHC12, ENSG00000223478, C9orf78, USP20, ENSG00000236658, ENSG00000288841,
MED27, SETX, GTF3C4, DDX31, TSC1, MIR548AW, SURF6, SURF4, STKLD1, WDR5, ENSG00000273249, RXRA, MIR4669, AL669970.2, MRPS2, PIERCE1, LINC01502, QSOX2, DKFZP434A062, DIPK1B, SNORA17A, ENSG00000281808, TMEM141, ENSG00000272896, EDF1,
TRAF2, MIR4479, ENSG00000148362, SAPCD2, MRPL41, ARRDC1, ENSG00000283411, GTPBP6, HMGN1P33, ENSG00000229083, AC079171.1, PIGA, ACE2, CA5B, CTPS2, CDKL5, SAT1, LOC127933115, DYNLT3, ENSG00000289570, LINC03099, ATP6AP2, CASK, MAOA, ENSG00000215286,
KRABD4, ENSG00000270499, ZNF81, WAS, PIM2, SYP, CCNB3, SMC1A, RIBC1, TSR2, ZXDB, RNU6-394P, STARD8, EDA, MIR676, NONO, ENSG00000224208, ATRX, CHM, KLHL4, CENPI, RPL36A, RPL36A-HNRNPH2, MTND2P2, MTND1P32,
BEX2, TCEAL9, BEX3, LL0XNC01-250H12.3, CLDN2, TSC22D3, LOC101928335, MIR3978, LOC124905291, PLS3, WDR44, SLC25A5, SLC25A5-AS1, RPL39, LOC107985694, NKAP, ENSG00000282933, LAMP2, XPNPEP2, ZDHHC9, UTP14A, MOSPD1, RTL8A, HTATSF1, L29074.1,
EOLA1, ENSG00000241489, EOLA1-DT, PRRG3, TREX2, HAUS7, SLC6A8, FLNA, UBL4A, G6PD, CMC4, VBP1, DDX3Y, AL645608.2, SAMD11, NOC2L, INTS11, CPTP, TAS1R3, ATAD3B, FAAP20, PRXL2B, ENSG00000287828, TPRG1L, AL513320.1,
SMIM1, LINC01345, ENSG00000233304, RPL22, ICMT, ICMT-DT, AL359881.2, MIR6728, CENPS, CENPS-CORT, AL139424.1, TARDBP, DISP3, DRAXIN, NPPB, PLOD1, VPS13D, CFAP107, AL031293.1, FHAD1, ENSG00000235084, ENSG00000237301, ZBTB17, AL451042.1, ARHGEF19-AS1,
FBXO42, RPL22P3, PADI4, AKR7L, CAPZB, UBXN10, ENSG00000226664, CAMK2N1, ENSG00000236936, ENSG00000231978, RPL11, ELOA, PITHD1, ELOA-AS1, HMGCL, FUCA1, STPG1, RCAN3, RSRP1, AL031432.3, PAQR7, ENSG00000223624, ENSG00000252190, LOC124900433, EXTL1,
CNKSR1, UBXN11, HMGN2, GPATCH3, TRNP1, MAP3K6, ENSG00000231207, LOC105376892, AL445490.1, PPP1R8, ENSG00000286433, MED18, SNORA73B, GMEB1, AL137857.1, SERINC2, AL354919.2, PTP4A2, LOC128031832, TMEM39B, AL445248.1, RNF19B, TRIM62, ZSCAN20, HMGB4,
GJB3, AL121988.1, RPL12P45, ZMYM4, AL139286.2, ADPRS, SNIP1, DNALI1, ENSG00000237749, MTF1, ENSG00000230955, SF3A3, PABPC4, ZMPSTE24, ENSG00000259943, MIR30E, RN7SL326P, GUCA2B, GUCA2A, CCDC30, SVBP, AC099795.1, ELOVL1, ENSG00000288772, KDM4A,
ENSG00000284989, ARTN, B4GALT2, RNU6-369P, RPS8, AL592166.1, SNORD55, PTCH2, ZSWIM5, AKR1A1, POMGNT1, RAD54L, ENSG00000225779, MOB3C, CYP4A11, CYP4A22, ENSG00000290081, PDZK1IP1, TAL1, STIL, CMPK1, ENSG00000290466, SPATA6, TUT4, ZYG11A,
ENSG00000230953, LOC100652967, GLIS1, LOC124900439, NDC1, ENSG00000225632, TTC22, DHCR24, AC096536.2, MIR4422HG, AL353681.1, C8A, C8B, ENSG00000230546, MYSM1, LOC101926907, ENSG00000228121, NFIA-AS2, USP1, DOCK7, DOCK7-DT, LINC01739, AL162400.3, ENSG00000286429, RAVER2,
JAK1, LEPR, AC119800.1, PDE4B, MIER1, SLC35D1, ENSG00000238139, ARL5AP3, DEPDC1, DEPDC1-AS1, LINC03102, TYW3, MSH4, NEXN-AS1, RNU6-1102P, MGC27382, ADGRL4, LINC01781, TTLL7, PRKACB, DNASE2B, SYDE2, ZNHIT6, COL24A1, CLCA4,
SELENOF, GBP1, LRRC8D, ENSG00000272931, HFM1, AC104836.1, GFI1, RN7SL692P, RN7SKP123, MTF2, FNBP1L, ENSG00000233129, SLC44A3, RWDD3, RWDD3-DT, AL683887.1, AGL, CDC14A, DPH5, DPH5-DT, LOC101928334, ENSG00000289612, SLC25A24, ENSG00000280186, EEIG2,
ENSG00000228076, GPSM2, AL356488.2, SCARNA2, GSTM3, STRIP1, LOC105378895, SLC16A4, LAMTOR5, KCNA2, CD53, UBE2FP3, MOV10, AL603832.1, SLC16A1, ENSG00000226419, BCL2L15, DCLRE1B, AP4B1, OLFML3, LOC100421116, ENSG00000229101, VANGL1, ATP1A1-AS1, AL136376.1,
LINC01762, TTF2, CD101-AS1, TENT5C, TENT5C-DT, AL359915.1, LINC01780, ZNF697, RNVU1-4, RNVU1-23, ITGA10, LIX1L-AS1, RBM8A, ENSG00000280778, LIX1L, POLR3GL, ANKRD34A, LOC128071544, RNVU1-21, MIR5087, RNVU1-27, SF3B4, PRPF3, RN7SL473P, RN7SL600P,
ENSG00000253047, CTSS, SETDB1, ANXA9, TIPE2, LYSMD1, ENSG00000163156, PSMD4, AL450992.1, LCE7A, IVL, SPRR1A, SPRR1B, SPRR2D, S100A12, S100A5, ENSG00000289935, JTB, JTB-DT, ENSG00000278694, UBE2Q1, KCNN3, ADAM15, EFNA4, EFNA4-EFNA3,
DPM3, THBS3, MTX1, GBA1LP, MSTO1, LOC105371729, MIR9-1, GPATCH4, AL590666.3, HDGF, SH2D2A, LRRC71, LINC02772, OR10X1, SPTA1, CADM3, ENSG00000231100, ENSG00000289484, SNHG28, LOC124904434, IGSF9, NHLH1, SLAMF6, MIR5187, RNU6-481P,
FCGR3A, DUSP12, SH2D1B, ENSG00000227243, UHMK1, HSD17B7, RGS4, TADA1, LINC01363, RCSD1, AL031733.2, ADCY10, ENSG00000229612, BLZF1, NME7, ENSG00000234604, FIRRM, KIFAP3, SRP14P4, LOC100422548, LOC100422549, MIR199A2, ENSG00000230630, RNU6-693P, ENSG00000227177,
ENSG00000236535, MRPS14, CRYZL2P, ENSG00000270575, SOAT1, ENSG00000227141, ENSG00000229407, OVAAL, XPR1, MR1, AL358393.1, ENSG00000289573, NPL, AL354953.1, AL078645.1, ENSG00000290066, ENSG00000285847, EDEM3, NIBAN1, RNF2, LINC01036, SLC4A1APP2, LINC03121, AL691515.2, ENSG00000227240,
CFHR3, CFHR4, NEK7, NR5A2, ZNF281, KIF14, CSRP1, CSRP1-AS1, MIR5191, SHISA4, ARL8A, ENSG00000228288, AC098934.4, CYB5R1, ATP2B4, LINC00303, ENSG00000226330, PIK3C2B, IL10, IL19, FCAMR, PFKFB2, C4BPB, CR1L, CD46P1,
CD46, ENSG00000259815, AC092810.3, HSD11B1, TRAF3IP3, IRF6, ENSG00000289700, SYT14, AL022397.1, HHAT, ENSG00000288738, ENSG00000233626, PPP2R5A, ENSG00000237980, FLVCR1, FLVCR1-DT, PROX1, PROX1-AS1, KCTD3, ENSG00000229016, TGFB2, ENSG00000232480, ENSG00000228536, MIR194-1, RAB3GAP2,
MARK1, LOC124900455, LOC105372937, ENSG00000228437, TAF1A, TAF1A-AS1, BROX, AIDA, FAM177B, AL929091.1, AL359979.1, RNU6-1008P, ENSG00000289962, TMEM63A, LEFTY1, H3-3A, ENSG00000272562, LINC01703, ENSG00000177770, PSEN2, ENSG00000288674, COQ8A, CTSBP1, RPS18P3, LOC124904535,
LOC101927401, AL139288.1, H2AC25, H2BC26, RNF187, ENSG00000279306, URB2, TAF5L, AGT, SPRTN, EXOC8, EGLN1, DISC1-IT1, AL663058.2, SLC35F3, ENSG00000236244, AL355472.3, LOC124900421, ENSG00000289057, AL160408.2, AL160408.5, SNORA14B, MTND4P10, MTND4LP21, MTND3P8,
ENSG00000270710, GREM2, AL359764.2, AL359764.3, OPN3, CHML, AL133390.1, MAP1LC3C, CEP170, MIR4677, LINC02774, AL590483.1, AL645465.1, ADSS2, RPL7AP82, ENSG00000227953, AHCTF1, RNA5SP82, ENSG00000290683, AC104335.1, ENSG00000196242, AL390860.1, LOC102724446, OR2AJ1, OR2M5,
OR2M3, OR2T10, PGBD2, RNA5SP297, IDI1, LINC00200, LINC02669, LOC107984195, LINC00705, AKR1C4, RPL26P28, GDI2, AL596094.1, MIR3155A, MIR3155B, LINC02649, ENSG00000270811, ENSG00000289897, PROSER2, SEC61A2, RNU6ATAC39P, OPTN, CCDC3, ENSG00000289266, AL355870.1,
MIR4293, ST8SIA6-AS1, SLC39A12, ARL5B, MALRD1, PLXDC2, LOC124902388, AMD1P1, MIR1915HG, MIR1915, PRTFDC1, ENSG00000285859, PDSS1, ENSG00000279212, FAM238C, RNU6-490P, RAB18, MPP7, ENSG00000282996, ENSG00000290014, DNM1P17, RN7SL63P, HMGB1P7, ENSG00000228816, AL117339.4,
LINC02633, FXYD4, SNORD3J, AL450326.3, TMEM72, OR13A1, ZFAND4, GLUD1P2, FRMPD2, AC068898.2, VSTM4, ERCC6, OGDHL, AL589794.2, A1CF, PRKG1, DKK1, ENSG00000232115, RN7SKP196, LOC107984236, RTKN2, RNU6-543P, TATDN1P1, MIR1296, ENSG00000224412,
ENSG00000273360, RPL21P92, DNAJC12, RPL12P8, SIRT1, RUFY2, TET1, STOX1, LOC101928994, ENSG00000235645, ENSG00000229097, PRF1, PCBD1, VSIR, MIR4676, MSS51, AC063962.1, KAT6B, ZNF503, ZNF503-AS2, DLG5, ENSG00000233871, RPS24, AC010163.3, ZCCHC24,
ANXA11, MAT1A, SH2D4B, ENSG00000223993, LOC101929662, OPN4, ENSG00000289258, AGAP11, MINPP1, MIR4678, ENSG00000286445, ENSG00000234192, KLLN, MLDHR, PANK1-AS1, RPP30, HHEX, ENSG00000232805, MYOF, CYP2C9, ENSG00000237885, CYP2C8, RNU6-271P, RNA5SP324, ANKRD2,
PI4K2A, DNMBP-AS1, HIF1AN, PDZD7, KAZALD1-DT, PPRC1, ELOVL3, GBF1, C10orf95, C10orf95-AS1, RNU6-1231P, MIR1307, SLK, SFR1, AL353740.1, MAPKAPK5P1, MIR4680, MIR548E, ENSG00000288938, ENSG00000233547, NHLRC2, DCLRE1A, RNU6-1090P, MIR3663, EMX2,
AL356419.1, MCMBP, SEC23IP, AL731566.3, NSMCE4A, FAM24B-CUZD1, CHST15, FANK1, DOCK1, MGMT, BNIP3, ENSG00000224758, RPL5P28, MIR202HG, MIR202, CYP2E1, AL161645.1, B4GALNT4, AC131934.1, TMEM80, TALDO1, PANO1, TSPAN4, IFITM10, TNNT3,
COX6CP18, ART1, MIR4687, MMP26, OR51M1, ENSG00000229534, TRIM34, OR56B1, OR56A5, OR56A4, RRP8, ILK, AC091564.2, ZNF215, AC087280.2, OVCH2, AC104237.1, NLRP10, EIF3F, CASC23, TUB, AC091053.2, IPO7, RPL23AP65, SBF2-AS1,
ENSG00000286959, PARVA, LINC00958, FAR1, LINC02683, RRAS2, ENSG00000253072, NCR3LG1, AC124798.2, KCNJ11, SERGEF, SAA2, ENSG00000255270, ENSG00000270607, NAV2-AS3, SVIP, AC006299.1, LOC100533706, CCDC34, MIR8087, BDNF, AC090791.1, ARL14EP, ARL14EP-DT, ENSG00000242353,
ELP4, IMMP1L, PRRG4, DEPDC7, LINC02722, CAPRIN1, ENSG00000220204, AL137224.1, COMMD9, DNAAF11P1, LRRC4C, ENSG00000255300, ALKBH3, ENSG00000246250, C11orf96, ALX4, CD82, MAPK8IP1, AC024475.1, CHRM4, ZNF408, ARHGAP1, F2, CKAP5, LRP4-AS1,
CSTPP1, ARFGAP2, KF459542.1, ENSG00000254780, ENSG00000290402, ENSG00000254518, SEPTIN7P11, ENSG00000273255, SSRP1, TIMM10, SELENOH, ENSG00000254732, OR10Q2P, AP003557.2, ENSG00000254786, PATL1, RN7SKP192, TCN1, PTGDR2, RNU6-933P, VPS37C, VWCE, TMEM138, MYRF, MYRF-AS1,
RAB3IL1, AP002793.1, SNORA57, HNRNPUL2, HNRNPUL2-BSCL2, TAF6L, AP001160.2, NXF1, SNORD22, SNORD28, LOC124900306, SLC22A25, ENSG00000256847, PLAAT3, ENSG00000256280, RCOR2, FLRT1, AP000721.2, ENSG00000288852, CATSPERZ, PRDX5, TRMT112, AP005273.1, RASGRP2, SPDYC,
TIGD3, ENSG00000289231, AP000944.1, ENSG00000275948, SCYL1, LTBP3, OVOL1-AS1, CFL1, SF3B2, ENSG00000254762, AP001107.3, B4GAT1, B4GAT1-DT, AP001107.5, MIR3163, PITPNM1, NDUFS8, GLTC1, AP002807.1, MYEOV, LINC02747, CTTN, ENSG00000246889, RNF121, XNDC1N,
XNDC1N-ZNF705EP-ALG1L9P, IL18BP, FOLR1, ENSG00000274664, LINC01537, ARAP1-AS2, ATG16L2, FCHSD2, MRPL48, UCP2, NEU3, AP001972.2, KLHL35, AP003031.1, AP003119.3, AQP11, RSF1, AAMDC, USP35, KCTD21, AP003086.1, LINC02728, AP001978.1, PCF11, ENSG00000274006,
TMEM126B, CCDC83, ENSG00000279742, RNU6-560P, LOC124900309, ENSG00000279454, ENSG00000279696, IZUMO1R, MRE11, ANKRD49, AP000943.1, ENSG00000255666, ENSG00000288789, AMOTL1, LOC100420801, ENSG00000270578, ENSG00000270689, PGR, ENSG00000271600, TMEM123, TMEM123-DT, MMP7, MMP20, ENSG00000281655, CASP4,
CARD18, ENSG00000254433, ALKBH8, CUL5, AP003307.1, AP002433.1, EXPH5, AP003123.1, FDX1, MIR4491, LOC100132078, AP002008.1, TIMM8B, SDHD, ENSG00000255292, PLET1, LOC100132686, AP003170.3, USP28, HTR3A, APOC3, APOA1, ENSG00000254678, TAGLN, FXYD6,
SMIM35, JAML, ENSG00000254992, ATP5MG, ENSG00000285827, TTC36, TMEM25, TTC36-AS1, ARCN1, SLC37A4, HYOU1, MCAM, RNF26, GRIK4, UBASH3B, CRTAM, BSX, MIR4493, OR10S1, OR8F1P, OR8G2P, OR8B8, OR8B12, SPA17, TMEM218,
ENSG00000289631, CDON, ETS1, MIR6090, ETS1-AS1, AP002856.2, LOC100419058, LINC00942, AC005342.2, ENSG00000256769, TEX52, RNU6-174P, CCND2-AS1, ENSG00000290063, AC006063.2, ENSG00000255983, PLEKHG6, TNFRSF1A, ENSG00000269968, NOP2, CHD4, ENSG00000285238, PTMS, MIR200CHG, RNU6-485P,
ENSG00000290059, ZNF705A, AICDA, PHC1, A2M, LOC374443, CD69, CLEC9A, ENSG00000256803, CLEC7A, ENSG00000255790, GPR19, DDX47, GPRC5D-AS1, AC092112.1, WBP11, C12orf60, RERG, GYS2, AC008250.2, SOX5, SOX5-AS1, IRAG2, ENSG00000256640, ITPR2,
IPO8, AC012673.1, RPLP2P4, AC016957.2, PKP2, ENSG00000286576, LRRK2, LINC01779, AC079600.3, PUS7L, IRAK4, AC025253.2, AC025031.4, PCED1B-AS1, AC004241.4, PFKM, ASB8, KANSL2, CCNT1, DDX23, DDN, DDN-AS1, DHH-AS1, C1QL4, FMNL3,
BCDIN3D, FAIM2, TMPRSS12, RN7SL519P, SLC11A2, POU6F1, DAZAP2, CELA1, AAAS, CALCOCO1, ZNF385A, ENSG00000257477, NCKAP1L, MUCL1, NEUROD4, AC009779.5, BLOC1S1, ENSG00000258311, GDF11, SUOX, SLC39A5, ENSG00000257303, STAT2, SPRYD4, SNORD59A,
ACKR5, PIP4K2C, AGAP2, MARCHF9, ENSG00000257953, RXYLT1-AS1, IRAK3, NTAN1P3, RAP1B, ENSG00000289173, SNORA70G, RPL10P12, NUP107, LOC100507250, LYZ, RAB3IP, RAB3IP-DT, MYRFL, LOC124902964, FAABTP, AC090109.1, GLIPR1L1, AC121761.2, ENSG00000257777, ENSG00000257839,
BBS10, CSRP2, AC124784.1, AC130415.1, ENSG00000258048, AC074031.1, ENSG00000258215, LINC02426, LOC100129589, NTS, ENSG00000257648, ENSG00000257912, AC079598.1, RLIG1, ENSG00000289384, AC024909.1, POC1B-GALNT4, ENSG00000279939, ENSG00000258290, AC084365.1, LINC02391, CLLU1, EEA1, MRPL42, LOC105369911,
NR2C1, LOC100287148, ENSG00000289476, USP44, PGAM1P5, RMST, MIR4303, LINC02453, RPS4XP1, BLTP3B, BLTP3B-DT, UTP20, ENSG00000202249, SPIC, PAH, ENSG00000258111, CKAP4, TMEM263-DT, MTERF2, ABTB3, PRDM4-AS1, PRDM4, ENSG00000257129, SELPLG, AC087893.2,
KCTD10, ENSG00000289311, RAD9B, ENSG00000278993, PPTC7, ENSG00000241286, BRAP, ACAD10, AC073575.2, NAA25, RPL6, RPH3A, DDX54, RITA1, DRC10, TPCN1, LOC105369995, AC026765.2, AC078880.4, MIR4472-2, LINC00173, AC125603.3, SPRING1, RNFT2, AC131159.1,
VSIG10, PEBP1, PRKAB1, RAB35, RAB35-AS1, PXN-AS1, AC069234.4, UNC119B, SPPL3, OASL, VPS33A, ENSG00000256861, ENSG00000280138, OGFOD2, ABCB9, ENSG00000256028, TCTN2, AC068790.2, AC068790.5, ENSG00000279087, DHX37, AACS, LINC02411, ENSG00000279940, AC117500.3,
AC137590.2, ANKLE2, ZNF26, ZNF84, ZNF84-DT, ZMYM5, AL355001.2, ZMYM2, ZDHHC20, MICU2, RPLP1P13, LINC00327, LOC124903135, CPAP, ENSG00000273628, MTMR6, CDK8, RNY1P1, GTF3A, ENSG00000289827, FLT1, ENSG00000279393, ALOX5AP, ENSG00000237637, N4BP2L2,
ENSG00000226968, STARD13, AL627232.1, AL139383.1, LINC02343, PROSER1, NHLRC3, LHFPL6, WBP4, KARS1P1, VWA8, VWA8-AS1, ENSG00000271216, NRAD1, AL359706.1, CPB2, LRRC63, RNU2-6P, ENSG00000223724, CAB39L, ENSG00000273612, ENSG00000277752, ENSG00000273541, RNY1P6, ENSG00000279677,
NEK3, LINC00458, MIR1297, ENSG00000289475, LINC02338, LINC00434, ENSG00000270856, LINC00364, DIS3, PIBF1, AL159972.1, ENSG00000289644, FBXL3, MYCBP2-AS1, OBI1, NDFIP2, NDFIP2-AS1, AL158064.1, AL356413.1, AL354811.2, AL354811.1, ENSG00000289878, CLDN10, DNAJC3, DNAJC3-DT,
AL442067.1, DOCK9, GPR18, CLYBL, AL137139.2, ZIC2, ENSG00000270632, NALCN-AS1, TPP2, ENSG00000275968, ENSG00000272274, NALF1, LOC101927712, NAXD, NAXD-AS1, ENSG00000289354, F7, OR4K5, RNASE12, RNASE6, METTL17, AL161668.4, SUPT16H, LOC107984643, TRAJ61,
TRAJ50, TRAJ49, TRAJ13, TRAJ12, TRAJ11, TRAJ3, TRAJ2, TRAJ1, SLC7A7, MRPL52, HAUS4, MIR4707, ENSG00000258457, ENSG00000259132, CDH24, LOC105370705, RNU6-1046P, BCL2L2, BCL2L2-PABPN1, NGDN, PCK2, AL136295.2, NYNRIN, SDR39U1, ENSG00000258744,
GZMH, GZMB, LINC01551, G2E3-AS1, STRN3, ENSG00000203546, ARHGAP5, ENSG00000258655, RNU6-8, RNU6-1261P, MIR4503, PRPF39, PRPF39-DT, FANCM, KLHDC1, ARF6, NIN, PYGL, RNU6-1291P, GMFB, TBPL2, AL161757.2, LOC100420347, ARMH4, LINC00216,
TIMM9, KIAA0586, ENSG00000288928, WDR89, LOC105370532, GPX2, MIR4706, MAX, AL355076.2, AL391261.4, PALS1, RAD51B, ACTN1-DT, ENSG00000289180, SLC39A9, ERH, LOC646548, PCNX1, AC004825.2, AC004817.2, AC004817.5, SIPA1L1, SIPA1L1-AS1, DPF3, ENSG00000239544,
AC005225.2, PNMA1, COQ6, FAM161B, NPC2, ISCA2, LOC100419503, YLPM1, RNU4ATAC14P, AC016526.2, ENSG00000289347, AC007375.3, ENSG00000258552, POMT2, GSTZ1, TMED8, SAMD15, AHSA1, VIPAS39, SPTLC2, AL355095.1, FLRT2-AS1, LINC02328, FOXN3, FOXN3-AS1,
EFCAB11, ENSG00000259053, PSMC1, TTC7B-AS1, ENSG00000287663, LINC02321, RPS6KA5, CCDC88C-DT, LGMN, CHGA, ITPK1, BTBD7, UNC79, CCDC197, SERPINA11, AL356017.1, SCARNA13, AL133467.2, VRK1, AL132796.2, HHIPL1, MIR151B, SLC25A29, ENSG00000258620, MEG3,
SNORD114-1, SNORD114-2, SNORD114-12, SNORD114-13, MIR654, MIR300, MIR376B, MIR376A2, MIR376A1, MIR323B, MIR154, AL355836.2, AL355836.4, DYNC1H1, WDR20, ANKRD9, MIR4309, LINC02323, TRAF3, ENSG00000288610, RPL21P12, TRMT61A, ENSG00000260285, COA8, ENSG00000256500,
ZFYVE21, XRCC3, AL132712.1, ATP5MJ, INF2, AKT1, ZBTB42, GPR132, JAG2, PACS2, TEX22, ENSG00000224078, SNORD115-46, ATP10A, ATP10A-DT, ARHGAP11B-DT, ARHGAP11B, ENSG00000259720, ARHGAP11A, ENSG00000262728, ARHGAP11A-SCG5, ENSG00000215296, ENSG00000259287, KATNBL1, AC013652.2,
ENSG00000276107, GPR176-DT, ENSG00000259409, AC020658.3, AC020658.5, CCDC9B, CHST14, DNAJC17, ZFYVE19, OIP5-AS1, OIP5, NUSAP1, AC073657.1, MAPKBP1, PLA2G4F, TMEM87A, GANC, STARD9, UBR1, TUBGCP4, ZSCAN29, MAP1A, PDIA3, CATSPER2P1, SORD2P,
AC051619.7, COXFA4L3, SQOR, AC073941.1, LOC124900354, SLC27A2, RNA5SP395, ENSG00000259773, ENSG00000259378, DMXL2, ATOSA, ENSG00000287500, RFX7, LINC03065, RPS13P7, ALDH1A2, LIPC, AC084781.1, ADAM10, ENSG00000259393, MYO1E, FAM81A, ENSG00000259238, RORA-AS2, VPS13C,
ENSG00000259251, ENSG00000289547, LACTB, USP3-AS1, ZNF609, PIF1, AC069368.2, SPG21, DPP8, ENSG00000289992, ZWILCH, RPL4, PIAS1, FEM1B, ENSG00000260657, ANP32A, ENSG00000273851, TLE3, RNU6-745P, LRRC49, THAP10, GRAMD2A, STOML1, PML, SCAMP2,
COX5A, SCAMP5, NEIL1, ENSG00000275645, IMP3, SNX33, UBE2Q2, ETFA, TSPAN3, LOC105370906, LINGO1-AS1, ENSG00000280359, HYKK, CHRNA5, ENSG00000279421, ENSG00000288592, FAH, AC016705.3, ENSG00000270919, MIR5572, IL16, STARD5, LOC105370921, ENSG00000259692, ENSG00000259315,
ENSG00000279758, RAMAC, TM6SF1, AC024270.5, ENSG00000176700, ENSG00000254779, LOC105370947, SLC28A1, AKAP13, KLHL25, ENSG00000259699, POLG, POLG-DT, AC133637.2, MIR9-3, RHCG, KIF7, PLIN1, WDR93, PEX11A, NGRN, HDDC3, ENSG00000272888, ENSG00000289200, ENSG00000259275,
ENSG00000251209, IGF1R, ENSG00000261054, LYSMD4, ENSG00000259205, LOC102723335, LINS1, ASB7, ENSG00000259579, LRRK1, ALDH1A3-AS1, ENSG00000259755, PCSK6, PCSK6-AS1, LOC124903567, ENSG00000290010, DECR2, CAPN15, ENSG00000277142, MIR3176, ENSG00000261691, METTL26, RHBDL1, ZNF598, CCNF,
TEDC2, ENSG00000260874, FLYWCH2, RNU1-125P, LINC00921, ENSG00000290183, ENSG00000263212, IFT38, TFAP4, ENSG00000275515, C16orf96, AC007223.1, ENSG00000260289, CARHSP1-DT, AC012178.1, AC007221.1, AC131649.1, ATF7IP2, RMI2, ENSG00000278979, CPPED1, ENSG00000241932, AC009134.1, AC003009.1, ENSG00000262097,
AC130650.2, MIR365A, RRN3, ENSG00000260735, MIR6506, AC130651.1, IQCK, ACSM1, PDZD9, CDR2, CDR2-DT, COG7, LOC124903667, UBFD1, EARS2, LCMT1, LCMT1-AS1, AC109449.1, GSG1L, APOBR, SGF29, AC020765.2, SULT1A1, SPNS1, ENSG00000261067,
KCTD13, ENSG00000247735, LOC112694756, AC012645.4, ENSG00000261416, TBC1D10B, SRCAP, SRCAP-AS1, PHKG2, MIR4519, CTF1, FBXL19, FBXL19-AS1, ORAI3, ZNF646, AC009088.3, PRSS8, PYCARD-AS1, AC074050.2, CLUHP3, ENSG00000214581, ENSG00000290413, ENSG00000259856, ENSG00000260909, LONP2,
LOC105371240, SYNAGE, AC007610.2, ENSG00000260031, LOC124900375, ENSG00000261092, NKD1, NOD2, AC007728.3, AC025810.1, ENSG00000261190, ENSG00000279741, ENSG00000280027, CES1, PSME3IP1, RSPRY1, ARL2BP, DOK4, RNU6-20P, SPMIP8, RNU6-103P, SETD6, ENSG00000289004, AC092337.1, ENSG00000261234,
RNA5SP428, CKLF, NAE1, CBFB, PHAF1, B3GNT9, ELMO3, GFOD2, NRN1L, PSKH1, ENSG00000261884, PSMB10, NFATC3, SMPD3, AC099521.3, ZFP90, AC126773.6, TANGO6, RNU7-42P, AC009137.1, PDF, PDPR, FCSK, ENSG00000279412, ENSG00000279123,
CALB2, PHLPP2, AC009097.4, HP, AC009087.1, ZFHX3, RNU6-237P, RPS4Y1P1, CFDP1, AC009163.7, TMEM170A, ENSG00000261717, ENSG00000291051, TMEM231, KARS1, ENSG00000166848, DUXB, CPHXL, ENSG00000260797, AC009139.2, WWOX, LOC105371354, DYNLRB2, ENSG00000259867, BCO1,
ENSG00000280182, GAN, ENSG00000289067, AC099506.3, LOC101928417, ENSG00000288554, KIAA0513, ENSG00000289551, LINC02139, CLMB, MIR6774, LINC02135, ENSG00000268754, FOXL1, ENSG00000260443, GALNS, TRAPPC2L, CBFA2T3, LINC02138, ZNF778, ZNF778-DT, ENSG00000197912, CHMP1A, SPATA33, ZNF276,
DOC2B, GEMIN4, DBIL5P, LOC101927727, PITPNA-AS1, SLC43A2, PRPF8, AC130343.2, ENSG00000280280, CTNS, SHPK, ENSG00000262304, AC087292.1, ENSG00000263219, RN7SL774P, UBE2G1, ENSG00000280254, C17orf107, RNF167, SLC25A11, KIF1C, INCA1, ENSG00000227495, RNASEK-C17orf49, PLSCR3,
AC113189.1, MPDU1, MPDU1-AS1, KDM6B, RNF227, BORCS6, RNF222, AC118755.1, RCVRN, AC005291.2, ENSG00000264176, DNAH9, ENSG00000263684, ARHGAP44, ARHGAP44-AS1, AC005277.2, ELAC2, AC005304.2, TEKT3, ENSG00000279567, RNA5SP436, RNU6-862P, AC093484.2, COPS3, NT5M,
PEMT, SHMT1, ENSG00000289213, AC004702.1, NOS2, ENSG00000266527, LOC124900402, AC061975.1, AC015917.2, ENSG00000265168, FAM222B, ENSG00000263709, GIT1, CPD, ENSG00000290928, CRLF3, TEFM, ENSG00000265743, ENSG00000265118, UTP6, LNCMB1, MYO1D-DT, H2BN1, CCL2, SLFN5,
AC022916.1, ENSG00000289211, SLFN14, AC015849.2, TAF15, CCL5, CCL3, LOC101927369, AATF, AC243585.1, LOC101929494, MIR4734, AC006449.6, MIR4726, CISD3, PCGF2, PSMB3, ENSG00000265428, RPL19, ENSG00000265460, MED1, CDK12, IKZF3, THRA, LOC105371773,
ENSG00000279775, ENSG00000291165, KRT16, KRT42P, HAP1, P3H4, FKBP10, KLHL10, KLHL11, ODAD4, CNP, ENSG00000267658, KCNH4, GHDC, AC099811.5, PSMC3IP, AC067852.5, ENSG00000267765, AC100793.4, WNK4, BECN1, RPL27, TMEM106A, DHX8, WHSC1L2P,
ENSG00000267604, ENSG00000261514, ATXN7L3, ATXN7L3-AS1, GRN, ITGA2B, CCDC43, ENSG00000279879, C1QL1, HEXIM1, AC142472.1, PLEKHM1, ENSG00000261575, ENSG00000291018, ENSG00000289729, ENSG00000262879, CDC27, MYL4, TBKBP1, AC018521.7, ENSG00000289599, HOXB3, MIR10A, HOXB-AS4, ENSG00000244649,
SNF8, ENSG00000289021, ITGA3, PICART1, AC002401.4, PDK2, COL1A1, RSAD1, MYCBPAP, AC021491.1, TOM1L1, AC007638.1, AC015912.3, AC004584.1, AC007114.2, ENSG00000279281, MIR142, YPEL2, HEATR6, ENSG00000280852, SCARNA20, SEPTIN7P12, BRIP1, MRC2, LOC107985020,
RNU6-446P, AC005828.4, DCAF7, ENSG00000288894, MAP3K3, SMARCD2, AC005803.1, ERN1, ENSG00000289957, PECAM1, AMZ2P1, AC007448.5, BPTF, AMZ2, AC005332.1, AC079210.1, MAP2K6, ENSG00000267653, ENSG00000230258, KCNJ2, CDC42EP4, AC137735.1, ENSG00000288006, RPL38, AC064805.1,
NAT9, SLC38A12, ENSG00000228007, GRB2, CASKIN2, TSEN54, ERLN, RNF157, ENSG00000267518, SNHG16, AC015802.4, ENSG00000267168, ENSG00000280122, SEPTIN9-DT, ENSG00000267676, LINC01993, ENSG00000289922, RBFOX3, CBX2, TBC1D16, SLC26A11, SGSH, RPTOR, AC127496.5, BAIAP2-DT,
LMTK1, PVALEF, RENO1, AC110285.5, FAAP100, DCXR, DCXR-DT, DUS1L, FASN, AC129510.1, AC129510.2, CCDC57, LINC01970, SECTM1, HEXD, OGFOD3, FOXK2, TBCD, ENOSF1, YES1, AP000894.4, LINC01904, MYOM1, ENSG00000266373, ZBTB14,
EPB41L3, L3MBTL4-AS1, L3MBTL4, ARHGAP28, MTCL1, RAB31, TXNDC2, NAPG, LINC01255, ENSG00000267661, AP005264.4, PTPN2, CEP192, ENSG00000266969, ENSG00000267150, ENSG00000263748, ABHD3, AC103987.2, LINC02958, AC090772.1, IMPACT, AC104961.1, CDH2, DSG2, AC021549.1,
B4GALT6, AC017100.1, ENSG00000280380, WBP11P1, AC025887.1, CCDC178, ASXL3, ENSG00000267642, RMP24, ENSG00000278986, COSMOC, FHOD3, MIR924HG, ENSG00000267088, SETBP1-DT, AC091151.5, AC102797.1, ENSG00000279367, DCC, CCDC68, BOD1L2, AC100775.1, AC100847.1, SEC11C, AC105094.2,
RELCH, AC064801.1, SERPINB2, DSEL, DSEL-AS1, AC005909.1, AKR1B10P2, ENSG00000265946, LINC02864, CYB5A, LINC01893, AC103808.2, LOC105372209, AC103808.3, ENSG00000266256, RPL26P35, MBP, ENSG00000267287, HSBP1L1, RBFA, AC090360.1, AC010641.2, BSG, ENSG00000267751, POLRMT,
PTBP1, MIR3187, MED16, RNU6-9, GRIN3B, ARHGAP45, SBNO2, ENSG00000279488, NDUFS7, C19orf25, KLF16, ZNF554, ZNF57, NFIC, TEKTIP1, HMG20B, TBXA2R, CACTIN-AS1, AC004637.1, TJP3, APBA3, MATK, ENSG00000267980, PLIN4, PLIN5,
MIR7-3HG, UHRF1, FUT6, LOC101928844, FUT5, RFX2-AS1, AC011471.2, GTF2F1, ENSG00000214347, MIR6790, KHSRP, SLC25A23, CRB3, GPR108, MIR6791, TRIP10, ENSG00000269761, ZNF557, MBD3L3, STXBP2, AC008763.1, AC010336.3, AC010336.2, AC010336.6, CERS4,
ANGPTL4, MARCHF2, NFILZ, ENSG00000279426, ENSG00000196605, PIN1, PIN1-DT, AC008742.1, SHFL, EIF3G, ICAM5, DNM2, MIR199A1, YIPF2, TIMM29, AC011472.3, PLPPR2, PRKCSH, ODAD3, ZNF823, ZNF844, ZNF709, ENSG00000269755, ZNF791, ZNF490,
WDR83OS, ENSG00000269590, AC018761.1, RNASEH2A, MAST1, DAND5, NFIX, NACC1, DCAF15, ASF1B, ENSG00000266913, ADGRE5, PTGER1, TECR, MIR639, CYP4F12, OR10H3, OR10H1, ENSG00000291059, CYP4F11, ENSG00000267517, C19orf44, CALR3, AC008764.7, ENSG00000279748,
ENSG00000279977, TMEM38A, SMIM7, ENSG00000268790, F2RL3, MYO9B, HAUS8, OCEL1, NR2F6, ENSG00000269095, AC010463.3, ABHD8, DDA1, MVB12A, AC010319.3, SLC27A1, IFI30, CRTC1, UPF1, SUGP2, ARMC6, ENSG00000288837, GMIP, ENSG00000266904, ZNF56P,
ZNF93, LINC00664, AC123912.2, ENSG00000274503, ENSG00000269504, ENSG00000269837, ENSG00000269107, ENSG00000283201, ZNF726, LINC02987, AC020905.1, NUDT19, ENSG00000267475, SLC7A9, ENSG00000270849, WTIP, ENSG00000271049, ZNF30, ENSG00000270876, FFAR3, SBSN, KMT2B, IGFLR1, LIN37, ARHGAP33,
NPHS1, SDHAF1, SYNE4, ZFP14, ZNF790, ZNF829, ZNF568, ZFP30, ZNF781, DPF1, YIF1B, MAP4K1, EIF3K, CAPN12, AC104534.1, SARS2, MRPS12, AC010605.1, PAK4, ENSG00000213926, SELENOV, EID2B, AC011500.3, ZNF780A, AC005614.1,
ENSG00000269749, SHKBP1, NUMBL, SNRPA, ACTMAP, AC008537.4, ENSG00000255730, DMAC2, POU2F2, ENSG00000254887, MIR4323, XRCC1, PINLYP, AC006213.7, AC006213.2, ENSG00000267191, ZNF221, ZNF155, ENSG00000267188, ZNF229, IGSF23, MIR4531, ENSG00000252200, ENSG00000280087, APOC1P1,
CLPTM1, AC011481.1, ENSG00000267348, PPP1R37, EXOC3L2, RTN2, PPM1N, MIR330, GIPR, LOC93429, PPP5C, ENSG00000291298, PTGIR, AC008635.1, ARHGAP35, NOP53, SELENOW, SULT2A1, CABP5, GRWD1, LMTK3, SPACA4, RASIP1, LOC105372432, FTL,
HRC, TRPM4, PTH2, GFY, FLT3LG, ENSG00000273189, RCN3, PRR12, RNU6-841P, PTOV1-AS1, MIR4751, POLD1, LRRC4B, SMIM47, AC010325.2, TMEM277P, ENSG00000267990, SIGLECL1, ENSG00000267905, AC008750.5, ENSG00000269403, ENSG00000269181, ENSG00000268957, ENSG00000269388, SPACA6,
ZNF432, AC011468.5, ENSG00000270248, ZNF610, AC010320.4, ZNF701, ZNF83, ZNF347, ZNF765, ZNF813, ENSG00000228323, CNOT3, LILRB1, NCR1, GP6, KMT5C, ZNF444, ENSG00000266907, ZNF582, ZNF582-DT, ZIM2, PEG3, ZNF304, AC005261.2, ZNF749
